formimidoyltetrahydrofolate cyclodeaminase activity
Xenopus tropicalis, Gene Ontology annotations

Catalysis of the reaction: 5-formimidoyltetrahydrofolate + 2 H+ = 5,10-methenyltetrahydrofolate + NH4.

Identifier: GO:0030412
Parent terms: is a ammonia-lyase activity
Aspect: molecular function
Evidence codes: IBA biological aspect of ancestor; IEA electronic annotation

Genes annotated directly (1):
- ftcd (formimidoyltransferase cyclodeaminase): enables, IEA; IBA
